# microtubule severing

Organism: Candida albicans SC5314
Source: Gene Ontology annotations
Aspect: biological process
Evidence codes: IBA biological aspect of ancestor

The process in which a microtubule is broken down into smaller segments. Severing enzymes remove dimers from the middle of the filament to create new ends, unlike depolymerizing kinesins that use ATP to uncap microtubules at their ends.

Genes annotated directly (1):
- YTA6 (putative AAA family ATPase): involved in, IBA

Identifier: GO:0051013
Parent terms: is a microtubule cytoskeleton organization
